idiopathic juvenile osteoporosis
Drosophila melanogaster, Alliance of Genome Resources disease annotations

An osteoporosis with no known cause that is characterized by pain in the back and extremities, walking difficulties, multiple fractures, and radiological evidence of osteoporosis.

Identifier: DOID:12559
Synonyms: childhood-onset primary osteoporosis; idiopathic osteoporosis; juvenile osteoporosis; juvenile primary osteoporosis
Parent terms: is a osteoporosis
Evidence codes: IEA electronic annotation

Associated genes (3):
- arr (arrow): implicated via orthology, IEA based on LRP5 (Hsa)
- CG4313 (uncharacterized protein): implicated via orthology, IEA based on Mtnr1a (Mmu)
- Tre1 (Trapped in endoderm 1): implicated via orthology, IEA based on Mtnr1a (Mmu)
